Organism: Homo sapiens
Source: Harmonizome dataset GeneRIF Biological Term Annotations
Set type: biological term
Association: gene-biological term associations from literature-supported statements describing functions of genes
Measurement: association by literature curation

Genes (134):
ABCB1, AKT1, APC, ARID5B, AURKA, BCL2, BMI1, BMP15, BRCA1, CBX7, CCND1, CCND2, CCNE1, CD44, CDH1, CDK4, CDK6, CDKN1A, CDKN1B, CDKN1C, CDKN2A, CDKN2B, CDKN2B-AS1, CDKN2D, CREG1,
CRH, CUL4A, DAPK1, DAPK2, DDB1, DMBT1, DNMT1, DNMT3B, E2F1, EDNRB, EGFR, EGR1, ERBB2, ESR1, EZH2, FHIT, GATA4, GLI2, GNL3, GSTP1, HDAC1, HGF, HIC1, HIF1A, HINT1,
HJURP, HNRNPD, HSP90AA1, ID1, IKBKB, KL, KMT2A, KRAS, KRT5, LAMB3, LAMC2, MAPK1, MARVELD1, MCM2, MDM2, MGMT, MIB1, MIF, MKI67, MLH1, MMP2, MRTFA, MRTFB, MSH2, MTAP,
MTHFR, MTR, MTRR, MYC, NEWENTRY, NME1, NOX5, NSUN2, NUTM1, PCNA, PENK, PLK1, PMS2, PPARD, PPM1D, PRKN, PRMT6, PSMD10, PTCH1, PTEN, PTGS2, RARB, RASSF1, RB1, RB1CC1,
RBBP8, RBL2, RPS6KB1, RREB1, RUNX3, SATB1, SFN, SFRP1, SFRP2, SIRT1, SKP2, SLC2A1, SLC4A1, SLC7A5, SMAD4, SMARCB1, SP1, STK11, TERT, TFAP4, TGFB1, THBS1, TIMP3, TMEFF2, TOP2A,
TP53, TP63, TSG101, TSHR, UBAP1, UQCC1, VEGFA, WIF1, YBX1

Set: p16
